Organism: Homo sapiens
Source: Gene Ontology annotations
Aspect: biological process
Evidence codes: IEA electronic annotation; IMP mutant phenotype

Genes annotated directly (1):
- LAMTOR2 (late endosomal/lysosomal adaptor, MAPK and MTOR activator 2): acts upstream of or within, IMP PMID:24841562 | involved in, IEA

Further genes annotated to more specific terms (75):
- OSBPL3 (oxysterol binding protein like 3)
- IQSEC1 (IQ motif and Sec7 domain ArfGEF 1)
- CUL5 (cullin 5)
- ARHGAP6 (Rho GTPase activating protein 6)
- EFNA5 (ephrin A5)
- APOD (apolipoprotein D)
- DAPK3 (death associated protein kinase 3)
- RCC2 (regulator of chromosome condensation 2)
- RAB40A (RAB40A, member RAS oncogene family)
- TLN1 (talin 1)
- DUSP3 (dual specificity phosphatase 3)
- ABL1 (ABL proto-oncogene 1, non-receptor tyrosine kinase)
- TEK (TEK receptor tyrosine kinase)
- PTK2 (protein tyrosine kinase 2)
- THBS1 (thrombospondin 1)
- RHOA (ras homolog family member A)
- ROCK2 (Rho associated coiled-coil containing protein kinase 2)
- SRC (SRC proto-oncogene, non-receptor tyrosine kinase)
- MAP4K4 (mitogen-activated protein kinase kinase kinase kinase 4)
- MMP14 (matrix metallopeptidase 14)
- VAPA (VAMP associated protein A)
- DLC1 (DLC1 Rho GTPase activating protein)
- SLK (STE20 like kinase)
- VEGFA (vascular endothelial growth factor A)
- EPHA3 (EPH receptor A3)
- SDC4 (syndecan 4)
- GREM1 (gremlin 1, DAN family BMP antagonist)
- GPM6B (glycoprotein M6B)
- RAC1 (Rac family small GTPase 1)
- ANKRD28 (ankyrin repeat domain 28)
- RNF7 (ring finger protein 7)
- PAK4 (p21 (RAC1) activated kinase 4)
- DUSP22 (dual specificity phosphatase 22)
- COL16A1 (collagen type XVI alpha 1 chain)
- NRP1 (neuropilin 1)
- PIK3R1 (phosphoinositide-3-kinase regulatory subunit 1)
- KDR (kinase insert domain receptor)
- WNT4 (Wnt family member 4)
- ITGB1BP1 (integrin subunit beta 1 binding protein 1)
- SFRP1 (secreted frizzled related protein 1)
- TSC1 (TSC complex subunit 1)
- CLASP2 (cytoplasmic linker associated protein 2)
- THY1 (Thy-1 cell surface antigen)
- MAPRE2 (microtubule associated protein RP/EB family member 2)
- CORO1C (coronin 1C)
- PTPRJ (protein tyrosine phosphatase receptor type J)
- RAB40C (RAB40C, member RAS oncogene family)
- PTPRA (protein tyrosine phosphatase receptor type A)
- VCL (vinculin)
- FERMT2 (FERM domain containing kindlin 2)
- LDB1 (LIM domain binding 1)
- PPM1F (protein phosphatase, Mg2+/Mn2+ dependent 1F)
- SLC9A1 (solute carrier family 9 member A1)
- LIMCH1 (LIM and calponin homology domains 1)
- PEAK1 (pseudopodium enriched atypical kinase 1)
- HRG (histidine rich glycoprotein)
- PHLDB2 (pleckstrin homology like domain family B member 2)
- CLASP1 (cytoplasmic linker associated protein 1)
- FAM107A (family with sequence similarity 107 member A)
- RHOU (ras homolog family member U)
- MYOC (myocilin)
- CFL1 (cofilin 1)
- DMTN (dematin actin binding protein)
- PRKCA (protein kinase C alpha)
- RHOD (ras homolog family member D)
- ROCK1 (Rho associated coiled-coil containing protein kinase 1)
- CAMSAP3 (calmodulin regulated spectrin associated protein family member 3)
- ARF6 (ARF GTPase 6)
- CAPN2 (calpain 2)
- S100A10 (S100 calcium binding protein A10)
- ACVRL1 (activin A receptor like type 1)
- SMAD3 (SMAD family member 3)
- ACTG1 (actin gamma 1)
- MACF1 (microtubule actin crosslinking factor 1)
- PTEN (phosphatase and tensin homolog)

GO term: regulation of cell-substrate junction organization
Any process that modulates the frequency, rate or extent of cell-substrate junction organization.
Identifier: GO:0150116
Parent terms: is a regulation of cellular component organization
Regulates: regulates cell-substrate junction organization
Child terms with annotated genes: regulation of cell-substrate junction assembly (69); regulation of focal adhesion disassembly (11); positive regulation of cell-substrate junction organization (32); negative regulation of cell-substrate junction organization (21)
